Organism: Candidozyma auris
Source: Gene Ontology annotations
Aspect: molecular function
Evidence codes: IEA electronic annotation

Genes annotated directly (1):
- B9J08_003861: enables, IEA

GO term: transcription elongation factor activity
A molecular function that stimulates the elongation properties of the RNA polymerase during the elongation phase of transcription. A subclass of transcription elongation factors enable the transition from transcription initiation to elongation, while another class rescue stalled RNA polymerases.
Identifier: GO:0003711
Parent terms: is a transcription regulator activity
